pyridine nucleotide biosynthetic process
Candidozyma auris, Gene Ontology annotations

The chemical reactions and pathways resulting in the formation of a pyridine nucleotide, a nucleotide characterized by a pyridine derivative as a nitrogen base.

Identifier: GO:0019363
Synonyms: pyridine nucleotide anabolism; pyridine nucleotide biosynthesis; pyridine nucleotide formation; pyridine nucleotide synthesis
Parent terms: is a nucleotide biosynthetic process; is a pyridine-containing compound biosynthetic process
Child terms with annotated genes: nicotinate nucleotide biosynthetic process (1); nicotinamide nucleotide biosynthetic process (11)
Aspect: biological process
Evidence codes: IEA electronic annotation

Genes annotated directly (1):
- CJI97_001708: acts upstream of or within, IEA

Further genes annotated to more specific terms (10):
CJI97_005403, CJI97_004704, B9J08_002039, CJI97_002182, B9J08_001991, CJI97_003938, B9J08_001602, B9J08_000273, CJI97_002316, CJI97_000274
